Organism: Homo sapiens
Source: ChEA3 tissue library, ovary
Content: genes co-expressed with the factor in samples of this tissue

Co-expressed genes (300):
UROD, IFITM3, CIMAP3, STMP1, NPC2, CAPSL, FAM229B, CCL3L1, PSENEN, COMMD9, IFITM2, MLF1, CCL4, ATP6V0B, OST4, TMEM139, UFC1, TXN2, PPT1, SMPDL3B, UQCR10, RP11-352E6.2, PLA1A, PSMB5, ENKUR,
LAMTOR2, EDEM2, DNALI1, CFAP276, FOLR1, UCP2, ENPP5, NDUFA13, CLU, PHPT1, DAD1, CCL3, GPNMB, TOB1, CCL4L2, MORN5, TMEM59, ATP6V1F, NDUFB2, ACTBP6, SNRPN, PIGT, PLAUR, IFI30, SOSTDC1,
SEC22B, COA3, FMC1, CFAP90, RGS1, CYB5R1, CH25H, PLEK, CCDC167, SSR4, DAZAP2, CD83, GALM, VSIG4, EMC4, NDUFB8, TEKT1, CHRNA6, COX6A1, YPEL5, LY86, SERF2, DCP1A, GABARAP, C19orf53,
RNASE1, C5AR1, IP6K2, CFAP126, SNAI1, DERL2, S1PR2, TMED4, PHACTR1, PACRG, CUTA, RIIAD1, ERG28, LMAN2L, ING3, RPS19, SCGB1D1, FCER1G, HCST, MEA1, TSTD1, USP2, GLB1, C14orf119, COXFA4,
CSRP2, TMSB4XP4, UBE2D4, MED27, DPY30, BPIFB3, SCNM1, GPR183, PFDN5, C11orf52, TREM2, RAP2B, VAMP5, ARL6IP5, TMEM179B, TMPRSS3, IFITM1, BROX, TP53TG3GP, CXADR, IRF9, RFXANK, CHCT1, CNOT9, SPMIP6,
PDZD11, CPVL, COX5B, C6orf62, TTC5, MRPL32, NDUFA7, GSTK1, SDHD, EIF4E2, TMEM258, SPCS1, NME5, SMIM7, PEX19, GPR84, RBX1, SELENOK, AKR1A1, PRSS42P, GGCT, TUBA4B, ACP1, VAMP8, STX8,
MRPS17, RBM7, FTL, AP000304.12, MAPK1IP1L, VWA5A, ROPN1L, PSMB6, RPS3AP12, RPP21, MGST3, SSR2, BLNK, RP11-550F7.1, CLEC2B, ABT1, OSTC, CASP4, ERGIC3, PDCL3, KLF10, COQ10B, GEMIN7, MORN2, IL10,
CCDC126, THTPA, YIPF3, PDHB, DEDD, TMEM35B, TEN1, GLTP, RP11-544M22.13, TIMM8B, MPV17, WDR83OS, OLFM3, ATP5PO, ANKRD66, PSME2, TMEM14A, RP11-500M8.7, KRTCAP2, TTC39A, BCL10, CIMIP1, NDUFS2, PTRHD1, TCN2,
ATP6V0D1, SDHAF2, GPN1, AAR2, ERI3, CGRRF1, BEX3, COX7A2, EIF2B3, HTR3A, UQCC2, PHYH, TMEM9, SMIM30, NGDN, NCSTN, RTF2, SOX4, S100A11, TBCCD1, CHP1, OSER1, EFCAB12, TCTN3, GNG5,
DRC2, RPL7L1P11, PRPF38A, MPZL3, FTLP17, BPNT1, SLC50A1, CRIPT, HLA-DMA, AFMID, RNASEK-C17orf49, PARD6B, TMBIM4, MTPAP, MRPL44, CCL5, MRPL22, RAB29, NDUFB3, OSCP1, EFNA1, S100A13, RBBP5, COX14, TM4SF1,
SCGB1D2, SERPING1, COX7A2L, RPP30, RPL34P1, VCF2, CXCL3, B2M, COPG1, TIMM22, FKBPL, CCL2, ARLN, C1orf162, ZNF331, RP11-467J12.4, RP11-762I7.5, SPCS2, CD69, DPAGT1, HIGD2A, RPS26, ATP6V0E1, RSPH4A, IFT22,
FLAD1, ALOX5AP, HARBI1, MAGED2, NEDD8, FAAH2, NDUFA9, EIF3I, ERP27, SLN, GMFG, EXOSC5, SMAD1, MPZL2, CD74, THYN1, RP3-382I10.7, RP11-16E23.4, TMX1, MRPL14, NDUFC2-KCTD14, CIR1P1, UTP11, SARNP, POLR1C

Transcription factor: GLMP (glycosylated lysosomal membrane protein)
